Organism: Homo sapiens
Source: CellMarker 2.0
Tissue: Undefined
Condition: Peritoneal carcinomatosis

Marker genes (4):
- PROM1 (prominin 1): reported as CD133; experiment (PMID 32345613)
- HES1 (hes family bHLH transcription factor 1): experiment (PMID 32345613)
- ITGA6 (integrin subunit alpha 6): reported as CD49f; experiment (PMID 32345613)
- ALDH1A1 (aldehyde dehydrogenase 1 family member A1): reported as ALDH1; experiment (PMID 32345613)

Cell type: Cancer stem cell, Undefined, Peritoneal carcinomatosis
Papers: YAP1 mediates gastric adenocarcinoma peritoneal metastases that are attenuated by YAP1 inhibition. Gut 2020 (PMID 32345613)
